# bile acid:sodium symporter activity

Organism: Candidozyma auris
Source: Gene Ontology annotations
Aspect: molecular function
Evidence codes: IEA electronic annotation

Enables the transfer of a solute or solutes from one side of a membrane to the other according to the reaction: bile acid(out) + Na+(out) = bile acid(in) + Na+(in).

Genes annotated directly (1):
- CJI97_000678: enables, IEA

Identifier: GO:0008508
Synonyms: sodium/bile acid symporter activity
Parent terms: is a organic acid:sodium symporter activity; is a bile acid transmembrane transporter activity; is a secondary active monocarboxylate transmembrane transporter activity
